SNU668 STOMACH
Homo sapiens, Enrichr library Cancer Cell Line Encyclopedia

Set type: genes highly expressed in a cancer cell line relative to other lines
Resource: https://portals.broadinstitute.org/ccle/home

Genes (200):
COL4A3 EPB41L4A MTSS2 RERG RSPO3 ARHGAP23 PHLPP2 SLC7A2 TYSND1 LINC02078 DIO2 RBPJL RNF24 METTL15 CSF1 TRABD2A DYRK1B LINC00163 PRM3 FN3K AXIN1 PTOV1 LOC127841 PPP1R3F PAMR1
TBX1 ARAF FZD8 LPIN3 ZNF219 CT83 ALDH3B1 C1QTNF6 GCOM1 LOC100506088 BMP8B ZFP41 LOC100506082 SIGLEC8 PDE7B SEMA6D BDNF-AS RTN4RL2 BAIAP3 C2CD4B FLYWCH2 MBOAT7 SMIM11 PON3 JUND
GABBR2 MEIS3 ACER3 SSTR2 PLCXD3 L1CAM BLOC1S3 FAM99B AGFG2 PDE8B INPP5J NYAP2 LOC100289509 SCAF1 TBL1X LOC400550 PRR5L CDYL2 PKD1 KCNJ2-AS1 GJC2 LINC02716 P4HA3 C1QTNF1 OSGIN2
HIPK3 AP2A1 HIC1 EPB41L4A-DT KLRC3 CYP4F12 EXOSC6 ANO8 LOC100507221 LOC80054 SMOX CNOT3 CCNY SFXN4 SCUBE1 BRSK1 LOC100505484 CFHR2 PRLR HSF4 TLE6 GLI4 TRARG1 LOC100507629 FOXF1
LIN7C CCN5 PRR12 EFR3B TRAF6 SLF1 EEIG2 CNNM1 SPACA6 ADAMTSL4 GDPD5 SMOC1 SSPOP CD68 LINC00311 ASIC1 SLC22A6 ABCA2 FBLN2 CDH5 ZGLP1 BST1 ZNF580 SLC4A11 DACT2
ARRB1 LINC00324 SEMA6B GATA5 SECTM1 LOC100129463 CITED4 SH3GL2 PTCRA ABCG1 HTR1D PKDCC ADCY9 EPN1 OBSL1 CD14 GABARAPL3 KIFC2 PIK3R2 ANO7 CCDC57 CBX8 NDNF LOC92659 HERC3
SVEP1 SLC25A3 NHERF2 LOC100507562 HCN2 CGREF1 BRAT1 OSBP2 AVPR2 INHA PDE4D RGS11 GPER1 MGC34800 LINC00313 FSTL4 MS4A7 PPME1 CYP11B2 POSTN JOSD2 ADCY3 TNFSF15 CCDC185 FLJ21369
ACBD4 FABP4 AMDHD1 KCNJ2 CIITA ARHGAP39 COMMD9 SIK1 COL4A4 SYTL4 KCNQ4 ZFTRAF1 GLP2R XRRA1 NPY1R PHLDB3 MIR1915HG RARRES1 ACHE ADGB ADARB1 DRD4 TSC2 ETNPPL INSYN1
